# Leukemia_Palomero06_08genes

Organism: Homo sapiens
Source: GeneSigDB
Tissue: Leukemia
Study organism: Human
Platform: affy_U133A
Source paper: PMID 16621969, Table11

Table 1. TAL1 targets differentially expressed in TAL1-positive versus TAL1-negative primary T-ALL samples

Genes (8):
- IL10RA (interleukin 10 receptor subunit alpha)
- FRG1 (FSHD region gene 1)
- TCF7 (transcription factor 7)
- ZNF74 (zinc finger protein 74)
- PTPRU (protein tyrosine phosphatase receptor type U)
- TMEFF1 (transmembrane protein with EGF like and two follistatin like domains 1)
- ACOT8 (acyl-CoA thioesterase 8)
- RPS3A (ribosomal protein S3A)
